abnormal sporulation resulting in formation of ascus containing non-uniform spores
Schizosaccharomyces pombe, PomBase single-locus phenotype annotations

A sporulation phenotype that results in the formation of an ascus that contains spores of non-uniform size and DNA content.

Identifier: FYPO:0000913
Synonyms: abnormal ascospore formation resulting in formation ascus containing non-uniform spores
Parent terms: is a abnormal sporulation

Genes whose perturbation gives this phenotype (13):
- cdc17 (ATP-dependent DNA replication ligase Cdc17): cdc17-K42 (amino_acid_mutation, Not assayed or wild type, microscopy) PMID:10888871
- dli1 (meiotic dynein intermediate light chain Dli1/Dil1): dli1-FARA (amino_acid_mutation, Not assayed or wild type, microscopy) PMID:20298435
- edc1 (protein Edc1): edc1delta (deletion, microscopy) PMID:41298081
- exo2 (exonuclease II Exo2): exo2delta (deletion, microscopy) PMID:41298081
- kms1 (protein Kms1): kms1-1 (partial_nucleotide_deletion, Not assayed or wild type, microscopy) PMID:9150257
- mre11 (Mre11 nuclease): mre11delta (deletion, microscopy) PMID:23080121; mre11-H134S (amino_acid_mutation, Not assayed or wild type, microscopy) PMID:23080121
- mus81 (Holliday junction resolvase subunit Mus81): mus81delta (deletion, microscopy) PMID:11719193
- nse1 (Smc5-6 complex ubiquitin-protein ligase E3 subunit Nse1): nse1-1 (unknown, Not assayed or wild type, microscopy) PMID:15331764
- pdc2 (topoisomerase II-associated deadenylation-dependent mRNA-decapping factor): pdc2delta (deletion, microscopy) PMID:41298081
- pom2 (DYRK family protein kinase Pom2): pom2delta (deletion, microscopy) PMID:22174761
- rec12 (DNA topoisomerase type II (DSB-forming) Rec12/Spo11): rec12delta (deletion, microscopy) PMID:10888871
- skp1 (SCF ubiquitin ligase complex subunit Skp1): skp1-A7 (amino_acid_mutation, Not assayed or wild type, microscopy) PMID:22292001
- tht1 (nuclear membrane protein Tht1): tht1-1 (partial_amino_acid_deletion, Not assayed or wild type, microscopy) PMID:9442101
